phagolysosome assembly
Danio rerio, ZFIN single-gene phenotypes, by affected structure or process

The process that results in the fusion of a phagosome, a vesicle formed by phagocytosis, with a lysosome.

Identifier: GO:0001845
Parent terms: is a lysosome organization; is a vesicle organization; is a organelle assembly; part of phagocytosis; part of phagosome maturation
Aspect: biological process

Genes whose perturbation gives this phenotype (2):
- atp6v0a1a (ATPase H+ transporting V0 subunit a1a): (arrested) zf148Tg + MO1-atp6v0a1a ZDB-PUB-080602-17; (arrested) zf147Tg + MO1-atp6v0a1a ZDB-PUB-080602-17; (arrested) WT + MO1-atp6v0a1a ZDB-PUB-080602-17; 2 more
- vps39 (VPS39 subunit of HOPS complex): (disrupted) vps39<t20290/t20290> ZDB-PUB-071219-18
